Organism: Homo sapiens
Source: miEAA, NPInter mature

microRNAs (189):
hsa-miR-1284, hsa-miR-545-3p, hsa-miR-522-3p, hsa-miR-603, hsa-miR-200a-3p, hsa-miR-301b-3p, hsa-miR-508-3p, hsa-miR-139-3p, hsa-miR-450b-3p, hsa-miR-664a-3p, hsa-miR-146a-3p, hsa-miR-382-3p, hsa-miR-606, hsa-miR-194-5p, hsa-miR-3157-5p, hsa-miR-326, hsa-miR-30d-3p, hsa-miR-1246, hsa-miR-615-3p, hsa-miR-137-3p, hsa-miR-548d-3p, hsa-miR-155-3p, hsa-miR-1976, hsa-miR-4735-5p, hsa-miR-32-3p,
hsa-miR-200b-3p, hsa-miR-330-3p, hsa-miR-4293, hsa-miR-18a-3p, hsa-miR-520h, hsa-miR-455-3p, hsa-miR-101-3p, hsa-miR-4262, hsa-miR-30a-3p, hsa-miR-520g-3p, hsa-miR-648, hsa-miR-548o-3p, hsa-miR-548b-3p, hsa-miR-3126-3p, hsa-miR-1183, hsa-miR-1248, hsa-miR-409-3p, hsa-miR-1245a, hsa-miR-569, hsa-miR-1291, hsa-miR-129-2-3p, hsa-miR-502-3p, hsa-miR-548n, hsa-miR-1323, hsa-miR-618,
hsa-miR-3144-3p, hsa-miR-181c-3p, hsa-miR-576-3p, hsa-miR-1271-5p, hsa-miR-302c-3p, hsa-miR-1261, hsa-miR-1910-5p, hsa-miR-7-1-3p, hsa-miR-590-3p, hsa-miR-944, hsa-miR-25-3p, hsa-miR-4287, hsa-miR-126-3p, hsa-miR-595, hsa-miR-4260, hsa-miR-586, hsa-miR-495-3p, hsa-miR-485-3p, hsa-miR-501-3p, hsa-miR-30e-3p, hsa-miR-186-3p, hsa-miR-500a-3p, hsa-miR-633, hsa-miR-548a-5p, hsa-miR-30c-1-3p,
hsa-miR-153-3p, hsa-miR-370-3p, hsa-miR-1272, hsa-miR-466, hsa-miR-548w, hsa-miR-301a-3p, hsa-miR-3166, hsa-miR-144-3p, hsa-miR-34b-3p, hsa-miR-181d-5p, hsa-miR-520f-3p, hsa-miR-17-3p, hsa-miR-656-3p, hsa-miR-323b-3p, hsa-miR-548i, hsa-miR-4272, hsa-miR-4275, hsa-miR-548x-3p, hsa-miR-876-3p, hsa-miR-543, hsa-miR-548c-3p, hsa-miR-548v, hsa-miR-335-3p, hsa-miR-23c, hsa-miR-7-2-3p,
hsa-miR-302b-3p, hsa-miR-767-3p, hsa-miR-203a-3p, hsa-miR-218-1-3p, hsa-miR-624-3p, hsa-miR-130b-3p, hsa-miR-561-3p, hsa-miR-4303, hsa-miR-4282, hsa-miR-6835-3p, hsa-miR-596, hsa-miR-3065-3p, hsa-miR-19a-3p, hsa-miR-19b-1-5p, hsa-miR-5590-3p, hsa-miR-193b-3p, hsa-miR-200c-3p, hsa-miR-154-3p, hsa-miR-138-2-3p, hsa-miR-4261, hsa-miR-130a-3p, hsa-miR-487a-3p, hsa-miR-219a-1-3p, hsa-miR-205-3p, hsa-miR-3148,
hsa-miR-589-3p, hsa-miR-363-3p, hsa-miR-1322, hsa-miR-1271-3p, hsa-miR-300, hsa-miR-559, hsa-miR-421, hsa-miR-3163, hsa-miR-4328, hsa-miR-23a-3p, hsa-miR-600, hsa-miR-212-3p, hsa-miR-3128, hsa-miR-556-3p, hsa-miR-106a-3p, hsa-miR-141-3p, hsa-miR-196a-3p, hsa-miR-367-3p, hsa-miR-607, hsa-miR-3143, hsa-miR-431-5p, hsa-miR-20a-3p, hsa-miR-181b-5p, hsa-miR-362-3p, hsa-miR-448,
hsa-miR-1262, hsa-miR-92a-1-5p, hsa-miR-26b-3p, hsa-miR-302d-3p, hsa-miR-619-3p, hsa-miR-96-3p, hsa-miR-323a-3p, hsa-miR-181a-3p, hsa-miR-221-3p, hsa-miR-124-3p, hsa-miR-129-1-3p, hsa-miR-142-3p, hsa-miR-548k, hsa-miR-548j-5p, hsa-miR-224-3p, hsa-miR-641, hsa-miR-132-3p, hsa-miR-544a, hsa-miR-302a-3p, hsa-miR-548l, hsa-miR-4277, hsa-miR-3167, hsa-miR-505-3p, hsa-miR-1276, hsa-miR-23b-3p,
hsa-miR-18b-5p, hsa-miR-15b-3p, hsa-miR-30b-3p, hsa-miR-381-3p, hsa-miR-548h-5p, hsa-miR-3145-3p, hsa-miR-548t-5p, hsa-miR-340-3p, hsa-miR-577, hsa-miR-182-3p, hsa-miR-223-3p, hsa-miR-92b-3p, hsa-miR-582-3p, hsa-miR-802

microRNA set: AZIN1
